Azapropazone
Homo sapiens, Probes & Drugs

Targets (4):
- ADORA3 (adenosine A3 receptor): biochemical pActivity 5.42
- PTGS1 (prostaglandin-endoperoxide synthase 1): biochemical pActivity 5.14
- PTGS2 (prostaglandin-endoperoxide synthase 2): inhibitor; drug target
- TGR: biochemical pActivity 4.35
